# thiosulfate transport (GO:0015709)

Organism: Mus musculus
Source: miEAA, GO Annotations indirect mature

microRNAs (1):
mmu-miR-362-5p
